Organism: Danio rerio
Source: ZFIN single-gene phenotypes, by affected structure or process
Aspect: zebrafish anatomy

Genes whose perturbation gives this phenotype (3):
- foxq2 (forkhead box Q2): (absent) foxq2<ja74/ja74> ZDB-PUB-211007-4
- dync1li1 (dynein, cytoplasmic 1, light intermediate chain 1): (cone photoreceptor outer segment disorganized) dync1li1<he2/he2> (AB) ZDB-PUB-230123-3; (cone photoreceptor outer segment sparse) dync1li1<he2/he2> (AB) ZDB-PUB-230123-3; (decreased amount) dync1li1<he2/he2> (AB) ZDB-PUB-230123-3; 1 more
- ush2a (Usher syndrome 2A (autosomal recessive, mild)): (photoreceptor inner segment increased distribution) ush2a<zf3378/zf3378> (AB) ZDB-PUB-200131-7; (mislocalised) ush2a<rmc1/rmc1> (TL) ZDB-PUB-200131-7

Phenotype: long single cone cell
Retinal cone cell with a long outer segment.  The long single cone cells are sensitive to blue light and are flanked by the long double cone cells.
Identifier: ZFA:0005947
Synonyms: blue-sensitive cone cell
Parent terms: is a retinal cone cell
